Set: hand, foot and mouth disease
Species: Homo sapiens
Database: Harmonizome dataset GWASdb SNP-Disease Associations
Description: A viral infectious disease that results_in infection located_in skin, has_material_basis_in Human coxsackievirus A16 or has_material_basis_in Human enterovirus 71, which are transmitted_by contaminated fomites, and transmitted_by contact with nose and throat secretions, saliva, blister fluid and stool of infected persons. The infection has_symptom fever, has_symptom poor appetite, has_symptom malaise, has_symptom sore throat, has_symptom painful sores in the mouth, and has_symptom skin rash on the palms of the hands and soles of the feet. (Human Disease Ontology, DOID_10881)
Link: http://jjwanglab.org/gwasdb/gwasdb2/gwasdb2/go_trait/DOID:10881
Set type: disease
Association: gene-disease associations by manual GWAS curation
Measurement: genetic association by data aggregation from genome-wide association and other genetic association studies

Genes (178):
CACNA2D3, CALCR, MALRD1, SLC51A, CLPB, ZFAND4, CNTNAP2, SMAD6, CPS1, KLHL32, PTPRJ, TRAPPC9, APP, FRMD5, SUPT3H, EGFR, SPMIP2, AIG1, ARFGEF1, SHLD1, GALNT1, MAP2, RYR2, MAGI1, MDGA2,
PXDNL, CHD9, ADAMTSL3, ERBB4, PCDH9, NRXN3, CYP2C8, ELMO1, TPK1, ZNF385D, BMPR1B, ANKFN1, CHST11, USP45, PAX2, SLX9, DEUP1, FGF12, LPA, CADM1, NRG3, GRIN2B, RPS6KA2, ALPK3, KCNJ3,
LHPP, SDHAF3, PTPRD, AOX2P, FRMD4A, LINC00540, DCLK1, ARMC8, MEMO1, SOX5, COL13A1, TFEC, ESRRG, LDB2, C6orf89, NGEF, FBLN1, SEZ6L, ASS1, EIF3E, SRD5A3, TBC1D22A, PRR16, GBA3, DOP1A,
MACROD1, MLPH, LIMCH1, KIAA1217, KIF13B, UMODL1, GARIN1B, AKNAD1, HS3ST4, ABCC11, CADM2, LOC339862, PCDH15, SCHIP1, SORCS1, SERPINB11, WHRN, UBE2W, ELOVL6, SBF2, TMEM132D, ASPA, GLIS3, IQCJ, MAD1L1,
LUZP2, LOC728755, ASTN2, KCNB1, LAMA2, ATP6V1E1, NTM, SAMD3, CFAP61, FRMD6, SGK1, FAM111B, LINC00578, KIF16B, SNCA, RELN, ITGB2, SLC9A9, TMEM165, MACROD2, SRGAP1, TRMT9B, GALNTL6, NKAIN3, ANKS1B,
CLOCK, LINC01621, LYN, SCUBE1, CNTN5, ARHGAP15, TOX, SEMA3E, CCDC174, PARD3B, PELP1, ENTREP2, ERC2, SPTBN1, LRP5L, KMO, CSPP1, SGCD, FGF6, CTIF, CD38, SLIT1, MAN2B2, CFAP299, SLC8A1,
PADI3, NUP160, CLIC5, SNAP25, PDZRN3, MICOS10-NBL1, ABCC5, OSBPL1A, DAB1, SCN3A, NXPH1, DCAF4, ATXN1, IRAK3, THADA, FAM163A, PDCL2, CHD2, APAF1, IKBIP, ABCA8, ZFYVE1, SLC2A5, TCF3, CPM,
CACHD1, NBEA, RBFOX3
